Gene list: PMC6961210-mmc4.xlsx-Ovary DOWN-Gene Symbol
Species: Homo sapiens
Database: Enrichr library Rummagene signatures
Study: PMC6961210
Set type: gene sets mined from supplementary tables of open-access papers
Resource: https://rummagene.com/

Labelled down (310):
ZNF248, CASD1, KLHDC1, ZFP14, DDT, ZDHHC23, MYBL1, RALGAPA1, TIA1, ENDOV, GIN1, ZBTB26, PHYKPL, ESR1, ZNF583, RBM12B, PNISR, YTHDC2, VPS39, ZNF585B, KRABD5, SS18L1, CRBN, OSGEP, ZNF696,
TTC32, ZNF23, RELCH, TMCO6, RABL2A, METTL22, ZNF585A, CSAD, STX16, RNPC3, CD47, MYSM1, MTHFSD, STIM2, CA4, PILRB, ZFP62, CCDC78, NUDT17, PSMC1, RWDD3, UQCC6, ANAPC4, ZC3H11B, MTRF1,
ANKDD1A, NPY1R, TMEM81, S100PBP, APBB3, FAM149B1, BBIP1, DHFR, DCAF8, N4BP2L2, AP4B1, QTMAN, LINS1, DDX17, NRBP2, ERMARD, ZNF655, ANKHD1-EIF4EBP3, IFT80, WDR73, PTGR2, ABCA2, PURB, TRIM52, MDM2,
PCMTD2, ICE2, CCDC17, GNRH1, E2F5, MED23, PACS2, DNAJB14, PRPF39, RCOR3, LRCH3, TTLL3, PTBP2, PCNX2, TSC22D2, MSANTD2, NAPEPLD, DCAF4L1, ZC3H12B, TMEM260, CLDND1, ZNF410, ZNF208, ZKSCAN3, PCBD2,
CENATAC, ANGEL2, ACKR3, VMP1, SETDB1, MEMO1, SLC27A3, KHDC4, DHFR2, LTO1, ERCC3, CEP68, NPHP3, ZNF12, ZBED5, ZNF841, ZNF670, TAF8, ZNF780A, ZNF846, ZC3H11A, RIC3, BRAF, FNTA, RUFY2,
ZDHHC17, HECTD2, RFX7, DTWD1, SFI1, ZNF566, THOC1, CCDC89, STRADA, PRDM15, RBAK, ERCC6L2, MTG1, AP4S1, EZH1, ZNF383, TRMT13, GIGYF1, HEMK2, CCNT2, SENP7, GPHRB, PANK2, ZNF446, ALG13,
LUC7L, MAP3K12, RAD52, IKBKB, ZNF878, PTCD3, ZNF239, ZNF107, C1QTNF6, IP6K2, TMEM116, LHX4, DTX1, RBM39, TBCK, ZNF99, RSAD1, BICRAL, ZNF136, ZNF91, PRPF3, WDR5B, EPM2AIP1, DDX39B, YAF2,
APPBP2, DIP2A, NAA16, DUSP28, ACVR2A, TEPSIN, TRAF5, AGO3, EVL, ZKSCAN8, CREBZF, ZNF235, NUDT13, HP1BP3, RBM45, RGS17, OGT, SAPCD1, ZKSCAN4, ANKRD61, ZFP90, CARF, DDTL, CCDC142, ZNF836,
DGKE, DCAF4L2, GPHRA, PDE8A, CLHC1, SETD6, ALG11, METAP1D, UCN, CEP95, RABL2B, LIG4, UBAP1L, SCYL3, COX20, METTL25, ZNF7, DPP8, GORAB, ZNF605, NRIP2, TMEM161B, PRP4K, PARD6B, NXPE3,
KRIT1, NKTR, BBS10, ZNF839, ZNF780B, UBP1, PIGL, NSD3, RSKR, SAP30BP, TCF4, WDR11, TMEM168, CREB3L4, TTC14, SETD4, TRIM45, ZSCAN25, NCOA3, ZNF880, PWWP2A, ZBTB40, ODF2L, TRIM41, ZMYM6,
ZNF267, GGCX, MTERF2, PSTK, RNFT1, MON2, ASIC3, RALGAPB, NXNL2, POLM, C2CD5, PCGF3, ZNF518A, TRMT2B, GK5, TMEM165, THEM4, PROSER3, ACSF3, ZNF124, MAP6D1, ACP6, RBM4, ZBTB25, MRNIP,
ZSCAN30, MLH3, TBC1D32, IFT27, ZNF729, EXOG, DMTF1, GPR21, L3HYPDH, KMT2A, BCAS3, ZNF276, AVIL, NUDT6, PEX1, MTCP1, TRMT10B, PPP1R3E, SDR39U1, ZFP3, ZMAT1, POLI, DCAF4, ANKHD1, WBP1,
ETFBKMT, ZNF786, ABCA5, SFXN2, GEN1, TM2D1, ZNF507, ARGLU1, HNRNPU, N4BP2L1
